# Pcdh10

Organism: Mus musculus
Source: miEAA, miRTarBase mature

microRNAs (10):
- mmu-miR-93-5p
- mmu-miR-17-5p
- mmu-miR-466d-5p
- mmu-miR-106b-5p
- mmu-miR-466i-5p
- mmu-miR-466l-5p
- mmu-miR-20a-5p
- mmu-miR-466k
- mmu-miR-20b-5p
- mmu-miR-106a-5p
